Organism: Homo sapiens
Source: Harmonizome dataset CTD Gene-Chemical Interactions
Set type: chemical
Association: gene-chemical associations by manual literature curation
Measurement: association by literature curation

Genes (12):
AKT1, BDNF, CHRNA4, CHRNA7, CHRNB2, ITGA2B, ITGB3, MAPK1, MAPK3, NTRK2, SLURP1, STAT3

Gene list: methyllycaconitine
A diterpenoid that has formula C37H50N2O10. (Chemical Entities of Biological Interest Ontology, CHEBI_43931)
Link: http://ctdbase.org/detail.go?type=chem&acc=C054634
